# AFP ALB positive cells in Spleen

Organism: Homo sapiens
Source: Enrichr library Descartes Cell Types and Tissue 2021
Set type: marker genes of a cell type
Resource: https://descartes.brotmanbaty.org/bbi/human-gene-expression-during-development/

Genes (251):
A1CF AADAC ABCA11P ABCC6 ACAA1 ACADSB ACSL4 ACSM2B ADH1A ADH4 ADH6 ADORA2A-AS1 AFP AGAP5 AGPAT2 AGT AGXT AHSG AKR1C3 ALB ALDH4A1 ALDH6A1 ALDOB AMBP AMDHD1
AMN ANG ANGPTL3 APOA1 APOA2 APOB APOC1 APOC3 APOE APOH APOM ARG1 ASGR1 ASGR2 ATF5 ATP2B2 AZGP1 BBC3 BCAS1 BEX1 BHMT BHMT2 C2 C5 C8A
C8B CBS CDO1 CFHR1 CHDH CLU COL2A1 CP CPB2 CPS1 CRYZ CTH CTU1 CX3CL1 CYB5A CYP19A1 CYP26B1 CYP3A5 CYP3A7 CYP4A11 CYP4F3 CYP51A1 DGAT2 DGCR6L DHCR24
DHCR7 DLK1 DNAH2 DNAJC12 DPYS DUSP9 ELF3 ELOVL2 EPB41L4B ETNK2 F10 F12 F2 F5 F7 FABP1 FAM222A FBP1 FGA FGB FGG FGL1 FMO5 FN1 FST
FTCD FTL FXYD1 FXYD2 GALK1 GAMT GATM GC GJB1 GLDC GLT1D1 GLUD1 GLYCTK GPAM GPC3 GRHPR GSTA1 H19 HABP2 HAL HAMP HGFAC HMGCS1 HMGCS2 HNF4A
HPD HPN HPX HRG IDI2-AS1 IGF2 IGFBP1 IGSF1 ITIH1 ITIH2 ITIH3 KIF6 KLB KLF15 KLKB1 KNG1 KTN1-AS1 LBP LECT2 LINC00309 LIPC LOXL4 LRG1 LSS LZTS3
MAIP1 MAOB MASP1 MASP2 MAT1A MGST1 MIR124-2HG MSMO1 MSRB1 MST1 MST1P2 MT1E MT1F MT1G MT1H MT1X MT2A MTARC1 MTTP NAPA-AS1 NGEF NPSR1-AS1 NR1H4 PAH PAQR9
PBLD PCBD1 PCYT2 PEBP1 PEG10 PERP PEX11G PHYH PIK3C2G PKHD1 PLCD4 PLG PLIN5 PON1 PON3 PRAP1 PRLR PTP4A1 RAD21L1 RBFADN RBKS RBP2 RBP4 RETSAT RFFL
RNF128 SARDH SC5D SCD SDC1 SEMA4G SERPINA1 SERPINA3 SERPINA4 SERPINA5 SERPINA6 SERPINA7 SERPINC1 SERPIND1 SERPINF2 SLC13A5 SLC22A9 SLC25A10 SLC26A1 SLC27A2 SLC2A2 SLC38A3 SLC38A4 SLC39A14 SLC39A5
SLC5A9 SLC7A9 SMLR1 SNAP25-AS1 SNORC SOAT2 SOX2 SPHAR SPP2 SPRYD4 SULT1C2 SULT1E1 TF TM4SF4 TM7SF2 TMEM150A TMEM97 TMT1A TRIM32 TRIM71 TTR UGT2B4 VIL1 VMA12 VTN
ZIC2
